Relations of Homo sapiens APOE in curated interaction databases, through Pathway Commons

APOE interacts with A2M (IntAct/BioGRID/HPRD) [PMID 9831625, 21163940]; ACE2 (BioGRID) [PMID 35915083, 36759834, 888800000766]; ACTB (BioGRID) [PMID 31536960]; ACTG1 (BioGRID) [PMID 21163940, 27684187]; ADGRG2 (HPRD) [PMID 15174051]; ADRA1B (HPRD) [PMID 15174051]; AGA (HPRD) [PMID 15174051]; AGPS (BioGRID) [PMID 31536960]; AGRN (BioGRID) [PMID 29872149]; AHCY (IntAct) [PMID 28877994]; AHSG (HPRD) [PMID 15174051]; AK3 (IntAct) [PMID 32814053]; AKT1 (BioGRID) [PMID 34941261]; ALB (IntAct/BioGRID/HPRD) [PMID 8063017, 15174051]; AMPD3 (HPRD) [PMID 15174051]; ANKH (BioGRID) [PMID 21163940]; AP1M1 (HPRD) [PMID 15174051]; AP4E1 (HPRD) [PMID 15174051]; APLP2 (IntAct) [PMID 32814053]; APOA1 (HPRD) [PMID 15174051]; APOA2 (IntAct/HPRD) [PMID 8245722, 15174051]; APOA4 (HPRD) [PMID 15174051]; APOC1 (HPRD) [PMID 15174051]; APOC2 (IntAct/BioGRID/HPRD) [PMID 8245722, 15174051, 33961781]; APOC3 (HPRD) [PMID 15174051].
APOE interacts with APP (IntAct/DIP/BioGRID/HPRD) [PMID 10428074, 10559559, 10842709, 22528093, 26213366, 29950521]; ARFGAP1 (BioGRID) [PMID 21988832]; ATF4 (IntAct) [PMID 22028770]; ATM (HPRD) [PMID 15174051]; ATP2A2 (BioGRID) [PMID 31536960]; ATP5F1A (BioGRID) [PMID 31536960]; ATP5F1B (BioGRID) [PMID 31536960]; ATP5F1C (BioGRID) [PMID 31536960]; ATP5PO (BioGRID) [PMID 31536960]; ATP6V0A4 (IntAct) [PMID 32814053]; ATP6V1A (BioGRID) [PMID 31536960]; BBC3 (HPRD) [PMID 15174051]; BCKDHA (BioGRID) [PMID 31536960]; C16orf92 (BioGRID) [PMID 33961781]; C20orf141 (IntAct) [PMID 32814053]; C9 (IntAct/BioGRID) [PMID 28514442, 33961781]; CABLES1 (HPRD) [PMID 15174051]; CACNA2D3 (BioGRID) [PMID 33961781]; CAMTA1 (HPRD) [PMID 15174051]; CANX (BioGRID) [PMID 31536960]; CD81 (IntAct/BioGRID) [PMID 30024968, 32900848]; CDC37 (IntAct/BioGRID) [PMID 21163940]; CDC45 (HPRD) [PMID 15174051]; CDCP1 (HPRD) [PMID 15174051]; CEACAM8 (BioGRID) [PMID 33961781].
APOE interacts with CEP44 (HPRD) [PMID 15174051]; CFB (HPRD) [PMID 15174051]; CFD (HPRD) [PMID 15174051]; CFH (IntAct/HPRD) [PMID 15174051, 26468283]; CHKB (HPRD) [PMID 15174051]; CHRNA7 (IntAct) [PMID 28750690]; CLCA2 (HPRD) [PMID 15174051]; CLCF1 (IntAct) [PMID 29507344]; CLSTN3 (IntAct) [PMID 26213366]; CLTC (BioGRID) [PMID 27684187]; CNOT1 (HPRD) [PMID 15174051]; CNTF (BIND/IntAct/HPRD) [PMID 9236223, 32814053]; CRB1 (HPRD) [PMID 15174051]; CROT (HPRD) [PMID 15174051]; CSNK2A1 (BioGRID) [PMID 15882073]; CST3 (HPRD) [PMID 15174051]; CSTL1 (BioGRID) [PMID 33961781]; CSTPP1 (IntAct) [PMID 32814053]; CTNNB1 (BioGRID) [PMID 27684187]; CTSB (HPRD) [PMID 12057992]; CTSL (HPRD) [PMID 15174051]; CTTN (IntAct) [PMID 28877994]; CYB5R1 (BioGRID) [PMID 31536960]; CYB5R3 (BioGRID) [PMID 31536960]; CYC1 (BioGRID) [PMID 31536960].
APOE interacts with CYP2C18 (BioGRID) [PMID 21163940]; CYP2C8 (IntAct/BioGRID) [PMID 21163940]; DCD (HPRD) [PMID 15174051]; DCLRE1B (IntAct) [PMID 32814053]; DERL1 (HPRD) [PMID 15174051]; DGKG (HPRD) [PMID 15174051]; DICER1 (HPRD) [PMID 15174051]; DMD (HPRD) [PMID 15174051]; ECSIT (IntAct/BioGRID) [PMID 21163940]; EEF2 (BioGRID) [PMID 31536960]; ELAVL1 (BioGRID) [PMID 21163940]; EMC2 (BioGRID) [PMID 31536960]; EMC8 (BioGRID) [PMID 31536960]; EMILIN1 (IntAct) [PMID 32814053]; EPN2 (BioGRID) [PMID 21163940]; F2 (HPRD) [PMID 15174051]; F7 (HPRD) [PMID 15174051]; FARSA (BioGRID) [PMID 21163940]; FBXL12 (BioGRID) [PMID 21163940]; FGA (HPRD) [PMID 15174051]; FN1 (HPRD) [PMID 15174051]; FOXD4L6 (IntAct) [PMID 32814053]; FOXG1 (BioGRID) [PMID 21163940]; FOXO1 (BioGRID) [PMID 36964488]; FXYD7 (BioGRID) [PMID 21163940].
APOE interacts with GABBR1 (HPRD) [PMID 15174051]; GARIN5B (HPRD) [PMID 15174051]; GCDH (IntAct/BioGRID) [PMID 21163940]; GCN1 (HPRD) [PMID 15174051]; GFAP (HPRD) [PMID 15174051]; GJC2 (HPRD) [PMID 15174051]; GRAP2 (HPRD) [PMID 15174051]; GRIK2 (IntAct) [PMID 32814053]; GSN (HPRD) [PMID 15174051]; H2AP (IntAct) [PMID 32814053]; HADHA (BioGRID) [PMID 31536960]; HADHB (BioGRID) [PMID 31536960]; HIPK1 (IntAct) [PMID 31413325]; HLA-DPA1 (IntAct/BioGRID) [PMID 26186194, 28514442, 33961781]; HMOX2 (BioGRID) [PMID 31536960]; HP (IntAct/HPRD) [PMID 15174051, 19758344]; HPX (HPRD) [PMID 15174051]; HSP90AA1 (BioGRID) [PMID 31273033]; HSPA5 (BioGRID) [PMID 31536960]; HSPA8 (BioGRID) [PMID 27684187]; HTRA1 (BioGRID) [PMID 21163940]; IFIT3 (IntAct/BioGRID) [PMID 21163940]; IFIT5 (BioGRID) [PMID 21163940]; IFNA8 (IntAct/BioGRID) [PMID 28514442]; IGDCC4 (HPRD) [PMID 15174051].
APOE interacts with IGHG1 (HPRD) [PMID 15174051]; IGKC (HPRD) [PMID 15174051]; IQSEC1 (BioGRID) [PMID 21163940]; ITGA2 (HPRD) [PMID 15174051]; ITGAM (BioGRID) [PMID 23134465]; ITGB5 (HPRD) [PMID 15174051]; ITIH1 (HPRD) [PMID 15174051]; JARID2 (HPRD) [PMID 15174051]; KCNMA1 (HPRD) [PMID 15174051]; KLK10 (BioGRID) [PMID 33961781]; KLK3 (HPRD) [PMID 15174051]; KRT1 (HPRD) [PMID 15174051]; KRT10 (HPRD) [PMID 15174051]; KRT13 (HPRD) [PMID 15174051]; KRT14 (HPRD) [PMID 15174051]; KRT16 (HPRD) [PMID 15174051]; KRT5 (HPRD) [PMID 15174051]; KRT6A (HPRD) [PMID 15174051]; KRT6B (HPRD) [PMID 15174051]; KRT9 (HPRD) [PMID 15174051]; LAT (HPRD) [PMID 15174051]; LCAT (BioGRID) [PMID 15654758]; LDB3 (HPRD) [PMID 15174051]; LDHAL6B (IntAct) [PMID 32814053]; LDLR (IntAct/HPRD) [PMID 12036962, 20030366, 24447298].
APOE interacts with LETM1 (BioGRID) [PMID 31536960]; LGALS1 (IntAct) [PMID 32814053]; LONP1 (BioGRID) [PMID 21163940, 31536960]; LOXL4 (IntAct/BioGRID) [PMID 21163940]; LRP1 (IntAct/BioGRID/HPRD) [PMID 2779654, 11421580, 15182176, 20030366]; LRP2 (BioGRID/HPRD) [PMID 7768901, 11421580]; LRP8 (IntAct/BioGRID/HPRD) [PMID 8626535, 12167620, 12950167, 32814053]; LRPPRC (BioGRID) [PMID 31536960]; LRRC59 (BioGRID) [PMID 31536960]; MANSC1 (IntAct/BioGRID) [PMID 28514442, 33961781]; MAP2 (IntAct/HPRD) [PMID 8624078, 32814053]; MAPT (IntAct/BioGRID/HPRD) [PMID 7566652, 8620924, 9147408, 26402096, 32812023, 32814053]; MAST1 (IntAct/BioGRID) [PMID 21163940]; MIA2 (HPRD) [PMID 15174051]; MICB (BioGRID) [PMID 33961781]; MID1IP1 (BioGRID) [PMID 21163940]; MMP10 (IntAct/BioGRID) [PMID 28514442, 33961781]; MMP3 (IntAct/BioGRID) [PMID 26186194, 28514442, 33961781]; MMRN1 (IntAct/BioGRID) [PMID 26186194, 28514442, 33961781]; MSRB2 (IntAct) [PMID 32814053]; MT2A (IntAct) [PMID 32814053]; MYL4 (HPRD) [PMID 15174051]; NAPA (IntAct) [PMID 28877994]; NAPG (IntAct) [PMID 28877994]; NCOA3 (HPRD) [PMID 15174051].
APOE interacts with NDUFA8 (BioGRID) [PMID 31536960]; NDUFB8 (BioGRID) [PMID 31536960]; NDUFS1 (BioGRID) [PMID 31536960]; NDUFS3 (BioGRID) [PMID 31536960]; NDUFS7 (BioGRID) [PMID 31536960]; NDUFS8 (BioGRID) [PMID 31536960]; NDUFV1 (BioGRID) [PMID 31536960]; NEFM (BioGRID/HPRD) [PMID 8620924]; NIPSNAP1 (BioGRID) [PMID 31536960]; NLRC4 (HPRD) [PMID 15174051]; NNT (BioGRID) [PMID 31536960]; NOS3 (BioGRID) [PMID 21163940]; NPHS1 (HPRD) [PMID 15174051]; NPTN (BioGRID) [PMID 33961781]; OBSL1 (HPRD) [PMID 15174051]; OGDH (BioGRID) [PMID 31536960]; OR2T6 (HPRD) [PMID 15174051]; OR3A2 (HPRD) [PMID 15174051]; OR8D2 (HPRD) [PMID 15174051]; P4HA1 (BioGRID) [PMID 31536960]; PALB2 (HPRD) [PMID 15174051]; PCBP1 (BioGRID) [PMID 27684187]; PCDH1 (HPRD) [PMID 15174051]; PCED1B (HPRD) [PMID 15174051]; PCMT1 (BioGRID) [PMID 21163940].
APOE interacts with PDCD4 (IntAct/BioGRID) [PMID 21163940]; PDE4B (HPRD) [PMID 15174051]; PDHA1 (BioGRID) [PMID 31536960]; PDHB (BioGRID) [PMID 31536960]; PDZRN4 (HPRD) [PMID 15174051]; PEG3 (HPRD) [PMID 15174051]; PF4V1 (HPRD) [PMID 15174051]; PHB1 (BioGRID) [PMID 31536960]; PHB2 (BioGRID) [PMID 31536960]; PHGDH (IntAct) [PMID 28877994]; PIAS1 (IntAct) [PMID 31413325]; PIAS2 (IntAct) [PMID 31413325]; PIAS3 (IntAct) [PMID 31413325]; PLA2G4F (HPRD) [PMID 15174051]; PLAG1 (IntAct/HPRD) [PMID 15174051, 31413325]; PLEKHA6 (BioGRID) [PMID 21163940]; PLEKHA7 (IntAct) [PMID 28877994]; PLTP (BioGRID/HPRD) [PMID 12810820]; POR (BioGRID) [PMID 31536960]; POU6F2 (HPRD) [PMID 15174051]; PPBP (HPRD) [PMID 15174051]; PRAM1 (BioGRID) [PMID 21163940]; PRDX2 (BioGRID) [PMID 21163940]; PRDX3 (BioGRID) [PMID 31536960]; PRG4 (HPRD) [PMID 15174051].
APOE interacts with PRNP (HPRD) [PMID 15146195]; PRSS3 (HPRD) [PMID 15174051]; PSEN1 (IntAct/BioGRID) [PMID 21163940]; PTGES2 (BioGRID) [PMID 31536960]; QTRT2 (HPRD) [PMID 15174051]; RAB7A (BioGRID) [PMID 31536960]; RANBP2 (HPRD) [PMID 15174051]; RANBP3 (HPRD) [PMID 15174051]; RASSF1 (IntAct) [PMID 32814053]; RBM5 (IntAct) [PMID 32814053]; RCN2 (BioGRID) [PMID 31536960]; RESF1 (HPRD) [PMID 15174051]; RHEB (BioGRID) [PMID 21163940]; RLF (HPRD) [PMID 15174051]; RNF111 (IntAct) [PMID 32814053]; RNF32 (IntAct/BioGRID) [PMID 21163940]; RPL4 (BioGRID) [PMID 21163940, 27684187]; RPL6 (BioGRID) [PMID 27684187]; RPL8 (BioGRID) [PMID 27684187]; RPN1 (IntAct) [PMID 28877994]; RPRD1B (IntAct) [PMID 28877994]; RPS14 (BioGRID) [PMID 27684187]; RPS26 (BioGRID) [PMID 27684187]; RPS28 (BioGRID) [PMID 27684187]; RPS7 (BioGRID) [PMID 27684187].
APOE interacts with RPSA (IntAct) [PMID 28877994]; RRBP1 (IntAct/BioGRID) [PMID 27684187, 28877994]; RSPRY1 (IntAct) [PMID 28877994]; RYR2 (HPRD) [PMID 15174051]; S100B (IntAct) [PMID 35914814]; SACS (HPRD) [PMID 15174051]; SAFB (IntAct) [PMID 28877994]; SCAF1 (HPRD) [PMID 15174051]; SCARB1 (IntAct/HPRD) [PMID 12138091, 32814053]; SCCPDH (BioGRID) [PMID 31536960]; SCN5A (HPRD) [PMID 15174051]; SDC4 (IntAct) [PMID 28877994]; SEC13 (IntAct) [PMID 28877994]; SEC23A (IntAct) [PMID 28877994]; SEC23B (IntAct) [PMID 28877994]; SEC24C (IntAct) [PMID 28877994]; SEC61B (HPRD) [PMID 15174051]; SEH1L (IntAct) [PMID 28877994]; SEMA6C (HPRD) [PMID 15174051]; SEMA7A (IntAct) [PMID 28877994]; SENP2 (BioGRID) [PMID 29969578]; SEPHS1 (IntAct) [PMID 28877994]; SEPTIN2 (IntAct) [PMID 28877994]; SEPTIN7 (IntAct) [PMID 28877994]; SERPING1 (HPRD) [PMID 15174051].
APOE interacts with SERPINH1 (IntAct) [PMID 28877994]; SET (IntAct) [PMID 28877994]; SETD1A (IntAct) [PMID 28877994]; SETX (HPRD) [PMID 15174051]; SF1 (IntAct) [PMID 28877994]; SFPQ (IntAct) [PMID 28877994]; SFXN1 (BioGRID) [PMID 31536960]; SGF29 (IntAct) [PMID 28877994]; SGO2 (HPRD) [PMID 15174051]; SGTA (IntAct) [PMID 28877994]; SH3BP5 (HPRD) [PMID 15174051]; SH3GL1 (IntAct) [PMID 28877994]; SH3KBP1 (IntAct) [PMID 28877994]; SHKBP1 (IntAct) [PMID 28877994]; SIPA1L3 (IntAct) [PMID 28877994]; SLA2 (HPRD) [PMID 15174051]; SLBP (IntAct) [PMID 28877994]; SLC1A5 (HPRD) [PMID 15174051]; SLC25A13 (HPRD) [PMID 15174051]; SLC25A24 (BioGRID) [PMID 31536960]; SLC9A8 (HPRD) [PMID 15174051]; SMN1 (IntAct) [PMID 28877994]; SMN2 (IntAct) [PMID 28877994]; SMTN (IntAct) [PMID 28877994]; SNCA (IntAct/BioGRID) [PMID 26921451, 28887769, 31270237].
APOE interacts with SNRNP70 (IntAct) [PMID 28877994, 31413325]; SNW1 (IntAct) [PMID 28877994]; SNX9 (IntAct) [PMID 28877994]; SORBS1 (IntAct) [PMID 28877994]; SORBS2 (IntAct) [PMID 28877994]; SORBS3 (HPRD) [PMID 15174051]; SORL1 (IntAct/BioGRID) [PMID 11294867, 17326667]; SPAST (HPRD) [PMID 15174051]; SPATA2L (IntAct) [PMID 32814053]; SPATA31A7 (HPRD) [PMID 15174051]; SPINT1 (IntAct) [PMID 28877994]; SPTAN1 (IntAct) [PMID 28877994]; SPTBN1 (IntAct) [PMID 28877994]; SQSTM1 (IntAct) [PMID 28877994]; SRC (IntAct) [PMID 28877994]; SRRM2 (IntAct) [PMID 28877994]; SRRT (IntAct) [PMID 28877994]; SSR1 (IntAct) [PMID 28877994]; ST13 (IntAct/BioGRID/HPRD) [PMID 15174051, 21163940]; STOML2 (IntAct) [PMID 28877994]; STON2 (IntAct) [PMID 28877994]; TFRC (BioGRID) [PMID 31536960]; THRAP3 (HPRD) [PMID 15174051]; TIAM1 (HPRD) [PMID 15174051]; TIMM29 (BioGRID) [PMID 21163940].
APOE interacts with TLN2 (HPRD) [PMID 15174051]; TMCC2 (IntAct) [PMID 21593558]; TMEM115 (HPRD) [PMID 15174051]; TMEM59 (BioGRID) [PMID 33961781]; TNFAIP1 (IntAct) [PMID 32814053]; TOPORS (IntAct) [PMID 31413325]; TPM1 (BioGRID) [PMID 27684187]; TPM3 (BioGRID) [PMID 27684187]; TPP1 (BioGRID) [PMID 31536960]; TRAPPC11 (HPRD) [PMID 15174051]; TREM2 (BioGRID) [PMID 27477018]; TRIM67 (BioGRID) [PMID 36215168]; TSC22D1 (HPRD) [PMID 15174051]; TTC33 (IntAct) [PMID 32814053]; TTN (HPRD) [PMID 15174051]; TTPAL (HPRD) [PMID 15174051]; TTR (HPRD) [PMID 15174051]; TUFM (BioGRID) [PMID 31536960]; TYRO3 (BioGRID) [PMID 21163940]; UBA3 (IntAct) [PMID 32814053]; UBE2I (IntAct) [PMID 31413325]; UQCRC1 (BioGRID) [PMID 31536960]; UQCRC2 (BioGRID) [PMID 31536960]; UQCRH (BioGRID) [PMID 31536960]; UTP6 (IntAct) [PMID 32814053].
APOE interacts with VCAM1 (IntAct) [PMID 22623428]; VCP (BioGRID) [PMID 31536960]; VDAC1 (IntAct/BioGRID) [PMID 26186194, 28514442, 33961781]; VDAC3 (IntAct/BioGRID) [PMID 28514442, 33961781]; VLDLR (IntAct/DIP/HPRD) [PMID 12167620, 19116273]; WDR5 (BioGRID) [PMID 33022573]; YWHAZ (BioGRID) [PMID 27684187]; ZNF232 (HPRD) [PMID 15174051]; ZNF24 (IntAct) [PMID 32814053]; ZNF292 (HPRD) [PMID 15174051]; ZNF451 (IntAct) [PMID 31413325]; ZNF558 (BioGRID) [PMID 21163940]; ZRANB1 (BioGRID) [PMID 35944360].